LOC146880 (Rho GTPase activating protein 27 pseudogene 1)
Homo sapiens, LncTarD

Positively regulated targets (1):
- FSCN1 (fascin actin-bundling protein 1): Esophagus squamous cell carcinoma, ceRNA(miR-328-5p), cell migration(+);cell invasion(+);cell proliferation(+); PMID 34016787
